# PHshL(WBbt:0004116)

Organism: Caenorhabditis elegans
Source: WormEnrichr library Anatomic Associations WormBase 2018
Set type: genes associated with an anatomical structure

Genes (15):
toh-1, trak-1, unc-73, nas-11, unc-71, inx-13, nas-31, cog-1, ced-7, inx-9, igcm-1, ztf-16, daf-6, daf-14, unc-9
